Organism: Homo sapiens
Source: ENCORI (starBase), predicted sites supported by Argonaute CLIP-seq

Targets (247):
ABL2 AC068547.1 AHI1 AKAP11 ALDH1L2 AMMECR1 ANAPC16 ANKRD12 AP3S1 ARF6 ARID5B ARL1 ARL5A ARL8B ASXL1 ATG12 BAALC BAG4 BAZ1A BCL11B BCOR BLTP3A BMPR2 BTF3L4 BTG3
C5orf24 CACUL1 CADM2 CALM1 CAND1 CASD1 CAV1 CAV2 CBX5 CCND1 CCND2 CDH13 CDK6 CGGBP1 CHML COTL1 CPEB2 CRIM1 CRYZ CSNK1E CSNK2A1 CTDSPL2 CUX1 CYB5B DCPH1
DDX3X DIO2 DIPK2A DVL3 DYRK3 EDC3 EDIL3 EEA1 EIF1AX EIF5A2 EPC2 ERBIN ERRFI1 EXOG FBXO11 FNTA FOXJ2 FOXN3 FOXP1 FRS2 FTO FZD3 GFPT1 HNRNPD HNRNPR
HOXA3 HTD2 HYCC2 INHBA IPO7 IRS2 JMY KAT6B KBTBD8 KIDINS220 KIF3A KIF5B KPNA3 LAMC1 LANCL1 LARP1B LATS1 LCOR LIMK2 LMOD2 LOXL2 LPL LYPLA2 MAGOHB MAML2
MAPK8 MBNL1 MDM4 MED13 MED21 MEF2A MEF2C MEX3C MMGT1 MMP16 MOSMO MRPL35 MTCH1 MTX3 MXD1 MXI1 MZT1 NABP1 NBEA NCAPG NECAP1 NEO1 NFAT5 NFIA NFIB
NID1 NKRF NKTR NOVA1 NR2F2 NUAK1 NUCKS1 NUS1 OLFM3 PANK3 PCBP2 PCMTD1 PCNP PEX13 PGAP1 PHACTR2 PHF6 PI4K2B PMP22 POGLUT3 POLR2M PPCS PPM1A PPM1B PPM1L
PPP1CB PPP2R5E PRKAR1A PSMC6 PTAR1 PTCH1 PTEN PTGES3 PTPRK PUM2 QKI QNG1 RAB1A RAD1 RAI14 RANBP10 RARA RB1 RBM24 RBMS2 RBSN RC3H1 RHOA RLF RNF13
RORA RPL37A RPP14 RTL10 RUBCNL SCN2A SCOC SCRN1 SERBP1 SESN3 SLC30A7 SMAD2 SMARCA2 SMC1A SMIM13 SNAP23 SNCA SNRPC SOCS5 SOD2 SORBS1 SPIRE1 SPTLC2 SRPK2 SRSF2
SRSF3 STMN1 TANC1 TGS1 TLK1 TM9SF2 TM9SF3 TMEM167A TMEM184B TMEM64 TMSB4X TRA2A TRIM22 TTC33 TTC5 TTF2 U2SURP UBE2D2 UBN2 UBR1 UFM1 UGDH USP46 VAPB VPS13D
YME1L1 YRDC YTHDF2 ZBTB10 ZBTB44 ZDHHC21 ZMYM4 ZNF146 ZNF148 ZNF207 ZNF236 ZNF24 ZNF260 ZNF264 ZNF280C ZNF292 ZNF451 ZNF680 ZNF704 ZNF805 ZNF92 ZNHIT6

microRNA: hsa-miR-323b-3p
